Organism: Homo sapiens
Source: miEAA, miRTarBase mature

microRNAs (61):
- hsa-miR-4756-5p
- hsa-miR-450a-1-3p
- hsa-miR-25-3p
- hsa-miR-4745-5p
- hsa-miR-6834-3p
- hsa-miR-1207-5p
- hsa-miR-518a-5p
- hsa-miR-4433a-5p
- hsa-miR-6754-5p
- hsa-miR-548aw
- hsa-let-7b-5p
- hsa-miR-8059
- hsa-miR-4739
- hsa-miR-4481
- hsa-miR-367-3p
- hsa-miR-4270
- hsa-miR-940
- hsa-miR-650
- hsa-miR-1321
- hsa-miR-363-3p
- hsa-miR-3124-3p
- hsa-let-7c-5p
- hsa-miR-4685-5p
- hsa-miR-5194
- hsa-miR-4449
- hsa-miR-1915-3p
- hsa-miR-4747-5p
- hsa-miR-4728-5p
- hsa-miR-4763-3p
- hsa-miR-149-3p
- hsa-miR-6738-5p
- hsa-miR-5196-5p
- hsa-miR-6837-5p
- hsa-miR-3612
- hsa-miR-4441
- hsa-miR-137-3p
- hsa-miR-7845-5p
- hsa-miR-1914-3p
- hsa-miR-92a-3p
- hsa-miR-92b-3p
- hsa-miR-3188
- hsa-miR-32-5p
- hsa-miR-6785-5p
- hsa-let-7a-5p
- hsa-miR-146a-5p
- hsa-miR-4433b-5p
- hsa-miR-1292-5p
- hsa-miR-4471
- hsa-miR-7704
- hsa-miR-6510-5p
- hsa-miR-211-3p
- hsa-miR-4732-5p
- hsa-miR-527
- hsa-miR-193b-3p
- hsa-miR-1827
- hsa-miR-6764-5p
- hsa-miR-6808-5p
- hsa-miR-6883-5p
- hsa-miR-1247-3p
- hsa-miR-6893-5p
- hsa-miR-6753-5p

microRNA set: PTGES2
